epithelial to mesenchymal transition involved in endocardial cushion formation
Homo sapiens, miEAA, miRPathDB GO Biological process mature

microRNAs (21):
- hsa-miR-101-3p
- hsa-miR-128-3p
- hsa-miR-130a-3p
- hsa-miR-135b-5p
- hsa-miR-145-5p
- hsa-miR-146a-5p
- hsa-miR-181a-5p
- hsa-miR-18a-5p
- hsa-miR-199a-5p
- hsa-miR-200c-3p
- hsa-miR-203a-3p
- hsa-miR-204-5p
- hsa-miR-211-5p
- hsa-miR-34a-5p
- hsa-miR-34c-5p
- hsa-miR-449a
- hsa-miR-452-5p
- hsa-miR-4693-5p
- hsa-miR-5701
- hsa-miR-630
- hsa-miR-9-5p
